Organism: Homo sapiens
Source: Enrichr library Rummagene signatures
Set type: gene sets mined from supplementary tables of open-access papers
Resource: https://rummagene.com/

Labelled up (80):
NKX2-2, HAND2, HYAL2, NEUROD1, TLR4, TCF7, NPAS3, TLE2, TBL1Y, PHGDH, YBX1, POLR2I, SOX12, PAX6, NRARP, TBL1X, SLIT3, ELOB, THRSP, NUP93, MEIS3P1, MAP2K5, LDB2, STK40, SRY,
RPS6KA5, TSPYL2, MAPK8IP1, MEIS3P2, MLXIPL, NDUFA13, PRKACA, NR0B1, PF4, NGF, SSBP3, TXK, SERPINE2, SUSD4, PSMB5, TRIM6, PF4V1, SNAI2, HSPA5, PSME1, PHB2, PFDN5, NR6A1, OSR2, MEIS3,
NPM1, INS, HEY1, RORB, MAPRE3, NCK2, USP2, CCNQ, LGALS9, TCF21, MEF2C, DDR2, TRIP6, RAB26, PPP1CA, SRF, HLX, PIK3R2, KLF9, ZFP36L2, PRKD1, ENG, TXN, TAF9, ZNF418,
TWIST1, PTGIS, LGALS9C, LGALS9B, LARP1

Set: PMC6547541-13059 2019 1713 MOESM2 ESM.xlsx-PageRank UP-Unnamed 24
Study: PMC6547541
